liver carcinoma
Rattus norvegicus, Rat Genome Database disease ontology annotations

A liver cancer that has material basis in epithelial cells.

Identifier: DOID:686
Parent terms: is a carcinoma; is a liver cancer
Child terms with annotated genes: hepatocellular carcinoma (5224)
Further genes annotated only to more specific terms: 5218
Evidence codes: IAGP association of genotype and phenotype; IDA direct assay; IEP expression pattern; ISO sequence orthology

Genes annotated directly (9):
- Atp7b (ATPase copper transporting beta): IAGP PMID:11509115
- Atp7b<hts>: IAGP PMID:11509115
- Ddr2 (discoidin domain receptor tyrosine kinase 2): ameliorates, ISO PMID:24293323
- Hmbs (hydroxymethylbilane synthase): sexual dimorphism, IEP PMID:1781034
- Hras (HRas proto-oncogene, GTPase): IDA PMID:3345576
- Il10 (interleukin 10): ISO PMID:28763918
- Nras (NRAS proto-oncogene, GTPase): ISO PMID:3018923
- Pdcd10 (programmed cell death 10): ISO PMID:32186778
- Tert (telomerase reverse transcriptase): ISO from ClinVar PMID:23348503
